Factor: MUC22 (mucin 22) (part 3 of 3)
Species: Homo sapiens
Database: GTRD 20.06
Method: at least one ChIP-seq meta-cluster of the factor in the promoter, -1000 to +100 bp from the transcription start site

Bound genes, continued:
PLBD2, PLCB3, PLCD1, PLCL1, PLCXD1, PLD1, PLD2, PLD3, PLD6, PLEC, PLEKHA1, PLEKHA3, PLEKHA4, PLEKHA8, PLEKHF1, PLEKHF2, PLEKHG4, PLEKHH1, PLEKHH2, PLEKHH3, PLEKHJ1, PLEKHM1P1, PLGRKT, PLIN3, PLK3,
PLOD3, PLPBP, PLPPR2, PLPPR3, PLRG1, PLSCR2, PLTP, PLXNA4, PLXNB2, PLXND1, PMEL, PMEPA1, PML, PMM1, PMS1, PMS2P3, PNKD, PNMT, PNPLA6, PNPLA8, PNRC1, PNRC1-DT, PNRC2, POC5, PODXL,
PODXL2, POFUT1, POFUT2, POFUT3, POGK, POLA1, POLA2, POLD1, POLD2, POLD3, POLD4, POLDIP2, POLE, POLE3, POLG, POLG-DT, POLG2, POLH, POLK, POLM, POLN, POLR1E, POLR2B, POLR2D, POLR2E,
POLR2H, POLR2I, POLR2J3-UPK3BL2, POLR2J4, POLR3C, POLR3D, POLR3E, POLR3G, POLR3GL, POLR3H, POLR3K, POM121, POM121C, POMGNT1, POMGNT2, POMT2, PON2, POP1, POP4, POP5, POP7, POR, POT1, POU2F1, POU3F1,
PPA1, PPAN, PPAN-P2RY11, PPARD, PPAT, PPCDC, PPDPF, PPFIA1, PPFIA3, PPFIA4, PPFIBP1, PPHLN1, PPIA, PPIB, PPIE, PPIL4, PPIL6, PPL, PPM1A, PPM1B, PPM1D, PPM1E, PPM1F, PPM1G, PPM1J,
PPM1K, PPM1K-DT, PPM1L, PPM1N, PPME1, PPOX, PPP1CA, PPP1CB, PPP1CC, PPP1R10, PPP1R11, PPP1R12A, PPP1R12B, PPP1R12C, PPP1R13B, PPP1R13B-DT, PPP1R14A, PPP1R14B, PPP1R15A, PPP1R15B, PPP1R16A, PPP1R18, PPP1R2, PPP1R21, PPP1R35,
PPP1R3D, PPP1R3E, PPP1R3F, PPP1R7, PPP1R8, PPP2CA, PPP2R1A, PPP2R2A, PPP2R3A, PPP2R3B, PPP2R3C, PPP2R5A, PPP2R5B, PPP2R5D, PPP3CB-AS1, PPP3CC, PPP3R1, PPP4R1, PPP4R3A, PPP4R3B, PPP4R3B-DT, PPP4R4, PPP5D1P, PPP6R1, PPP6R2,
PPT1, PPWD1, PRADC1, PRAME, PRAME-AS, PRC1, PRCP, PRDM11, PRDM16, PRDM16-DT, PRDM2, PRDM4, PRDX1, PRDX2, PRDX5, PRDX6, PREB, PRELID2, PRELID3A, PRELID3B, PRIM1, PRIMPOL, PRKAA1, PRKAB1, PRKAB2,
PRKACA, PRKAG1, PRKAR2A, PRKAR2A-AS1, PRKAR2B, PRKCA, PRKCB, PRKCI, PRKCQ, PRKCQ-AS1, PRKCSH, PRKCZ, PRKCZ-DT, PRKD2, PRKD3, PRKD3-DT, PRKDC, PRKN, PRKRA, PRKRIP1, PRMT2, PRMT3, PRMT5, PRMT5-DT, PRMT9,
PROCA1, PRODHLP, PRORP, PRORSD1P, PROS1, PROSER3, PRP4K, PRPF3, PRPF38A, PRPF38B, PRPF39, PRPF39-DT, PRPF4, PRPF40A, PRPF40B, PRPF6, PRPF8, PRPS1, PRPSAP1, PRPSAP2, PRR13, PRR14L, PRR3, PRR5, PRRC2A,
PRRT3-AS1, PRSS16, PRSS27, PRUNE1, PRXL2B, PSAP, PSAT1, PSD3, PSEN2, PSENEN, PSMA2, PSMA5, PSMA6, PSMB1, PSMB10, PSMB6, PSMB9, PSMC4, PSMD10, PSMD11, PSMD13, PSMD14, PSMD14-DT, PSMD2, PSMD5,
PSMD8, PSMD9, PSME1, PSME2, PSME3, PSME3IP1, PSMF1, PSMG1, PSMG2, PSMG4, PSPH, PSRC1, PSTK, PTAR1, PTBP1, PTBP3, PTCD1, PTDSS1, PTDSS2, PTER, PTGDS, PTGER3, PTGES2, PTGES2-DT, PTGES3,
PTK2, PTK2B, PTK7, PTMA, PTOV1, PTP4A1, PTP4A2, PTP4A3, PTPA, PTPN1, PTPN12, PTPN18, PTPN2, PTPN4, PTPN6, PTPRA, PTPRF, PTPRH, PTPRN2, PTPRS, PTPRU, PTRH1, PTRH2, PTRHD1, PTTG1IP,
PUF60, PUM2, PURA, PURB, PURG, PUS7, PUS7L, PUSL1, PWWP3A, PXMP2, PXMP4, PXN, PXT1, PXYLP1, PYCR1, PYCR2, PYCR3, PYM1, PYROXD1, QDPR, QKI, QPCTL, QRICH1, QSOX1, QTGAL,
QTMAN, R3HCC1, R3HDM2, R3HDM2-DT, RAB10, RAB11A, RAB11B, RAB11B-AS1, RAB11FIP1, RAB11FIP4, RAB12, RAB14, RAB18, RAB1A, RAB1B, RAB22A, RAB2A, RAB2B, RAB30, RAB30-DT, RAB31, RAB32, RAB33B, RAB33B-AS1, RAB34,
RAB36, RAB39A, RAB3A, RAB3B, RAB3D, RAB3GAP2, RAB3IL1, RAB3IP, RAB3IP-DT, RAB40B, RAB40C, RAB4A, RAB4A-AS1, RAB4B, RAB5A, RAB5B, RAB5C, RAB5IF, RAB6A, RAB8A, RAB8B, RABAC1, RABEP2, RABEPK, RABGAP1,
RABGAP1L, RABGAP1L-DT, RABGEF1, RABGGTB, RABL2A, RABL2B, RAC1, RAC3, RAD1, RAD18, RAD23A, RAD23B, RAD50, RAD51AP2, RAD54L, RAD9B, RADIL, RAET1K, RAF1, RALA, RALB, RALBP1, RALGAPB, RALGDS, RALGPS1,
RALGPS2, RALY, RAN, RANBP1, RANBP10, RANBP2, RANBP3, RANBP3-DT, RANBP9, RANGAP1, RAP1A, RAP1B, RAP1GAP, RAP1GDS1, RAP2A, RAP2B, RARA, RARG, RARS1, RARS2, RASGEF1A, RASGRP2, RASIP1, RASSF1, RASSF1-AS1,
RASSF3, RASSF3-AS1, RASSF4, RASSF7, RAVER1, RBAK, RBAK-RBAKDN, RBBP4, RBBP6, RBBP7, RBFA, RBFOX2, RBIS, RBKS, RBM10, RBM11, RBM12B, RBM12B-DT, RBM14, RBM14-RBM4, RBM15, RBM15-AS1, RBM15B, RBM17, RBM18,
RBM19, RBM25, RBM27, RBM27-POU4F3, RBM38, RBM39, RBM4, RBM45, RBM48, RBM4B, RBM7, RBMXL1, RBSN, RBX1, RC3H1, RC3H1-DT, RC3H2, RCAN1, RCAN3, RCC1, RCC1L, RCC2-AS1, RCCD1, RCE1, RCL1,
RCN2, RCN3, RCOR1, RDH10-AS1, RDH13, RDM1, RDM1P5, RDX, RECQL4, RECQL5, REEP3, REEP5, REEP6, REL, REL-DT, RELA, RELB, RELL1, RELT, REPIN1, REPS1, REPS2, RER1, RERE, RESF1,
RETREG3, RETSAT, REV1, REV3L, REXO2, RFC1, RFC2, RFC5, RFESD, RFFL, RFWD3, RFX1, RFX2, RFX5, RFX7, RFXANK, RFXAP, RGL1, RGP1, RGS12, RGS14, RGS16, RGS19, RGS2, RGS9,
RGS9BP, RHBDD1, RHBDD2, RHBDF1, RHBDF2, RHCE, RHEB, RHEBL1, RHOB, RHOBTB3, RHOC, RHOF, RHOG, RHOQ, RHOT2, RHPN1, RHPN1-AS1, RIBC1, RIC1, RIC8A, RICTOR, RIDA, RILP, RIMKLB, RIMOC1,
RING1, RINT1, RIOK3, RIPK1, RIPOR3, RIT1, RLF, RLIG1, RMC1, RMDN1, RMDN3, RMND1, RMND5B, RMP24, RN7SK, RN7SKP175, RN7SL2, RN7SL346P, RN7SL521P, RNA5SP146, RNA5SP155, RNA5SP283, RNA5SP324, RNASEH1, RNASEH1-DT,
RNASEH2A, RNASEH2B, RNASEH2C, RNASET2, RND1, RNF103, RNF103-CHMP3, RNF11, RNF113A, RNF114, RNF115, RNF121, RNF126, RNF138, RNF139, RNF139-DT, RNF14, RNF141, RNF145, RNF149, RNF166, RNF168, RNF181, RNF187, RNF19A,
RNF19B, RNF20, RNF207, RNF213, RNF214, RNF216, RNF220, RNF24, RNF31, RNF32, RNF32-DT, RNF34, RNF38, RNF40, RNF41, RNF44, RNF7, RNF8, RNFT2, RNGTT, RNH1, RNPS1, RNU2-17P, RNU2-37P, RNU6-2,
RNU6-92P, RNU6ATAC, RNU7-124P, RNY3P11, RO60, ROCK1, ROCK1P1, ROCK2, ROGDI, ROM1, ROPN1L, RORA-AS1, RP2, RP9, RPA1, RPA2, RPA3, RPAIN, RPAP3, RPGRIP1L, RPIA, RPL10A, RPL10P15, RPL11, RPL13,
RPL13A, RPL13P5, RPL15, RPL18, RPL18A, RPL22, RPL23AP7, RPL23AP79, RPL23AP82, RPL26L1, RPL26L1-AS1, RPL27A, RPL35, RPL36, RPL36A, RPL36A-HNRNPH2, RPL36AL, RPL39L, RPL5, RPL7L1, RPL8, RPL9, RPLP2, RPN1, RPP21,
RPP25L, RPP40, RPRD1A, RPRD2, RPS10, RPS10-NUDT3, RPS11, RPS12, RPS13, RPS14, RPS16, RPS17, RPS19, RPS19BP1, RPS2, RPS20, RPS21, RPS21-DT, RPS24, RPS28, RPS3A, RPS4XP16, RPS5, RPS6KA3, RPS6KA5,
RPS6KB1, RPS6KC1, RPSAP31, RPUSD1, RPUSD3, RPUSD4, RRAGC, RRAGC-DT, RRAS, RRBP1, RREB1, RRM1, RRM2, RRM2B, RRN3, RRP1, RRP12, RRP9, RRS1, RRS1-DT, RSAD1, RSBN1, RSBN1L, RSPH1, RSPH1-DT,
RSPH14, RSPH3, RSPRY1, RSRC2, RSRP1, RSU1, RTEL1-TNFRSF6B, RTF1, RTF2, RTKN, RTL10, RTL8A, RTL8C, RTN2, RTN3, RTN4, RTN4R, RUBCN, RUFY2, RUFY3, RUMY1, RUMY2, RUNDC3A, RUSC1, RUSC1-AS1,
RUVBL1, RUVBL1-AS1, RUVBL2, RWDD1, RWDD2A, RWDD3, RWDD3-DT, RXRA, RYR1, S100A1, S100A11, S100A13, S100A2, S100A4, S100PBP, S1PR2, SAAL1, SAC3D1, SACK1A, SACK1D, SACM1L, SACS, SAE1, SAFB, SAFB2,
SAMD4A, SAMD4B, SAMD8, SAMHD1, SAMTOR, SANBR, SAP130, SAP18, SAP30, SAP30-DT, SAP30BP, SAP30L, SAP30L-AS1, SAPCD2, SAR1A, SARAF, SARM1, SARNP, SARS1, SARS2, SART1, SAT1, SAT1-DT, SAXO2, SAXO3,
SAXO5, SAXO6, SAYSD1, SBDS, SBDSP1, SBF1, SBF2-AS1, SBK1, SBNO1, SBNO1-AS1, SBNO2, SC5D, SCAF1, SCAF11, SCAF4, SCAF8, SCAI, SCAMP1, SCAMP1-AS1, SCAMP3, SCAMP4, SCAMP5, SCAND1, SCAND3, SCAP,
SCARNA16, SCD, SCG3, SCLT1, SCLY, SCN4A, SCN5A, SCN8A, SCN9A, SCO1, SCO2, SCOC, SCRIB, SCRN2, SDAD1P1, SDCBP, SDCCAG8, SDE2, SDF2L1, SDF4, SDHA, SDHAF3, SDHAF4, SDHAP1, SDHAP2,
SDHAP4, SDHB, SDHC, SDHD, SDK1, SEC13, SEC14L1, SEC14L5, SEC1P, SEC22C, SEC23B, SEC23IP, SEC24C, SEC31A, SEC61A1, SEC61A2, SEC61G, SEC61G-DT, SEC63, SECISBP2, SECISBP2L, SEH1L, SELENOH, SELENOI, SELENOK,
SELENOM, SELENOS, SELENOT, SEMA3C, SEMA4F, SEMA6C, SEMA7A, SENP3, SENP5, SENP8, SEPTIN11, SEPTIN2, SEPTIN4, SEPTIN5, SEPTIN7, SEPTIN7-DT, SEPTIN7P13, SEPTIN7P2, SEPTIN9, SERAC1, SERBP1, SERF2, SERGEF, SERHL, SERHL2,
SERINC3, SERINC5, SERP1, SERPINB1, SERPINB9, SERPINI1, SERTAD1, SERTAD2, SERTAD3, SERTAD3-AS1, SESN1, SESN2, SESN3, SET, SETD1A, SETD2, SETD3, SETD5, SETD9, SETDB1, SETDB2, SETX, SF3A2, SF3A3, SF3B2,
SF3B5, SF3B6, SFN, SFPQ, SFR1, SFT2D1, SFT2D3, SFTA2, SFXN1, SFXN2, SFXN5, SGK1, SGK3, SGO1, SGO2, SGSM1, SGSM2, SGSM3, SGTA, SGTB, SH2B1, SH2B3, SH2D3A, SH2D3C, SH3BGR,
SH3BGRL3, SH3BP2, SH3GL1, SH3GLB2, SHARPIN, SHB, SHC1, SHC4, SHFL, SHKBP1, SHLD2, SHMT1, SHOC2, SHPK, SHPRH, SHROOM1, SIAH1, SIDT2, SIK2, SIK3, SIKE1, SIL1, SIN3A, SINHCAF, SIPA1,
SIPA1L3, SIRAL1, SIRAL2, SIRT1, SIRT2, SIRT3, SIVA1, SIX3-AS1, SIX5, SKA1, SKA3, SKAP2, SKI, SKIC2, SKIC8, SKIDA1, SKP2, SLAIN2, SLBP, SLC10A3, SLC11A2, SLC12A4, SLC12A5, SLC12A5-AS1, SLC12A6,
SLC12A9, SLC12A9-AS1, SLC15A4, SLC16A1, SLC16A13, SLC17A5, SLC17A7, SLC19A1, SLC19A2, SLC1A4, SLC1A5, SLC20A1, SLC22A23, SLC22A31, SLC22A4, SLC24A1, SLC25A1, SLC25A10, SLC25A12, SLC25A13, SLC25A16, SLC25A19, SLC25A20, SLC25A22, SLC25A25,
SLC25A29, SLC25A3, SLC25A33, SLC25A35, SLC25A36, SLC25A37, SLC25A39, SLC25A40, SLC25A42, SLC25A44, SLC25A5, SLC25A5-AS1, SLC25A51, SLC25A6, SLC26A2, SLC26A6, SLC27A1, SLC27A4, SLC27A5, SLC28A2-AS1, SLC29A1, SLC29A2, SLC2A1, SLC2A1-DT, SLC2A11,
SLC2A13, SLC2A4, SLC2A4RG, SLC2A6, SLC2A8, SLC2A9, SLC30A1, SLC30A5, SLC30A6, SLC30A6-DT, SLC31A1, SLC31A2, SLC33A1, SLC35B1, SLC35B2, SLC35B3, SLC35B4, SLC35C1, SLC35E1, SLC35E2B, SLC35E3, SLC35F2, SLC35F5, SLC37A4, SLC38A12,
SLC38A2, SLC38A4-AS1, SLC39A1, SLC39A11, SLC39A13, SLC39A14, SLC39A3, SLC39A4, SLC3A2, SLC41A1, SLC43A1, SLC44A2, SLC45A4, SLC48A1, SLC49A3, SLC4A2, SLC50A1, SLC5A3, SLC5A6, SLC61A1, SLC66A1, SLC66A3, SLC67A1, SLC67A2, SLC68A1,
SLC6A6, SLC71A1, SLC71A2, SLC75A1, SLC7A1, SLC7A5, SLC7A5P1, SLC8A2, SLC8B1, SLC9A1, SLC9A3-OT1, SLC9A5, SLC9B1, SLC9D1, SLF2, SLTM, SLX4, SMAD2, SMAD3, SMAD5, SMAD6, SMAP1, SMAP2, SMARCA2, SMARCA4,
SMARCA5, SMARCC1, SMARCC2, SMARCD2, SMC1A, SMC5, SMCHD1, SMDT1, SMG1, SMG1P3, SMG1P5, SMG7, SMG7-AS1, SMG9, SMIM1, SMIM10L2A, SMIM10L2B, SMIM12, SMIM13, SMIM14, SMIM14-DT, SMIM2-AS1, SMIM20, SMIM29, SMIM7,
SMPD1, SMPD2, SMPD3, SMPD4, SMU1, SMURF1, SMURF2, SMYD3, SMYD4, SMYD5, SNAI1, SNAI3, SNAI3-AS1, SNAP23, SNAP29, SNAP47, SNAPC1, SNAPC4, SNCG, SND1, SNF8, SNHG1, SNHG10, SNHG11, SNHG12,
SNHG15, SNHG19, SNHG20, SNHG21, SNHG25, SNHG26, SNHG31, SNHG33, SNHG4, SNHG5, SNHG8, SNN, SNORA13, SNORA14B, SNORA16A, SNORA24, SNORA26, SNORA50C, SNORA78, SNORD101, SNORD104, SNORD12C, SNORD25, SNORD26, SNORD27,
SNORD3J, SNORD45C, SNORD54, SNORD60, SNRNP200, SNRNP25, SNRNP40, SNRNP48, SNRNP70, SNRPA1, SNRPA1-DT, SNRPB, SNRPC, SNRPD1, SNRPD2, SNRPD3, SNRPE, SNTA1, SNTB2, SNUPN, SNX1, SNX10, SNX12, SNX14, SNX17,
SNX18, SNX2, SNX22, SNX24, SNX25, SNX3, SNX30, SNX30-DT, SNX8, SNX9, SOAT1, SOCS2, SOCS3, SOCS3-DT, SOCS4, SOCS5, SOCS7, SOD1, SOD2, SON, SORBS1, SORD, SORT1, SOS1, SOX12,
SP1, SP2, SP3, SP4, SP6, SP8, SPACA6, SPAG4, SPAG5, SPAG7, SPAG9, SPAST, SPATA1, SPATA20, SPATA24, SPATA2L, SPATA33, SPATC1L, SPC24, SPC25, SPCS2, SPCS3, SPDL1, SPDYC, SPECC1,
SPECC1L, SPECC1L-ADORA2A, SPEN, SPG11, SPG21, SPHK1, SPHK2, SPI1, SPIDR, SPIN2B, SPIN4, SPINDOC, SPIRE1, SPIRE2, SPMIP8, SPNS1, SPO11, SPOCD1, SPOP, SPOPL, SPOUT1, SPPL2A, SPPL2B, SPPL3, SPRED2,
SPRING1, SPRTN, SPRY2, SPRYD3, SPRYD4, SPRYD7, SPSB3, SPTAN1, SPTBN4, SPTLC1, SPTLC2, SPTSSA, SPTY2D1, SQLE, SQLE-DT, SQSTM1, SRCAP, SRD5A3, SRD5A3-AS1, SREBF1, SREBF2, SREK1, SRF, SRGAP2, SRGAP2C,
SRI, SRM, SRP14, SRP14-DT, SRP68, SRP9, SRPK1, SRPRA, SRRD, SRRM1, SRRM5, SRRT, SRSF10, SRSF11, SRSF2, SRSF3, SRSF4, SRSF5, SRSF9, SRXN1, SS18, SS18L2, SSB, SSBP3, SSBP4,
SSH1, SSNA1, SSR1, SSR3, SSR4, SSU72, SSU72-AS1, SSX2IP, ST20, ST20-MTHFS, ST3GAL2, ST3GAL3, ST3GAL5, ST6GALNAC4, ST6GALNAC6, ST7-OT4, ST7L, ST8SIA6, STAG1, STAG1-DT, STAG2, STAG3, STAP2, STARD10, STARD3,
STARD3NL, STARD4, STARD5, STARD6, STARD7, STARD9, STAT1, STAT2, STAT3, STAT5A, STAU1, STAU2, STC2, STEAP1, STEAP3, STIL, STIM2, STIM2-AS1, STIP1, STK10, STK11, STK16, STK17A, STK17B, STK24,
STK25, STK3, STK32C, STK38, STK38L, STK4, STK4-DT, STK40, STKLD1, STMN1, STMP1, STN1, STOM, STOML1, STON2, STPG1, STPG3-AS1, STRADA, STRADB, STRBP, STRIP2, STRN, STRN3, STT3A, STT3A-AS1,
STT3B, STX11, STX12, STX1A, STX5, STX5-DT, STX6, STXBP3, STYX, STYXL1, SUB1, SUCO, SUFU, SUGP2, SUGT1P4-STRA6LP, SUGT1P4-STRA6LP-CCDC180, SUMO2, SUMO3, SUN1, SUN2, SUOX, SUPT20H, SUPT3H, SUPT4H1, SUPT5H,
SURF4, SURF6, SUSD3, SUSD6, SUV39H1, SUV39H2, SUZ12, SVBP, SWI5, SWSAP1, SWT1, SYCE2, SYCE3, SYDE2, SYF2, SYMPK, SYN1, SYNCRIP, SYNGAP1, SYNGR2, SYNGR3, SYNGR4, SYNJ1, SYNJ2, SYNRG,
SYP, SYPL1, SYS1, SYS1-DBNDD2, SYT11, SYT5, SYTL1, SZRD1, SZT2, TAB1, TAB2, TACC1, TACC3, TADA1, TADA2A, TADA2B, TAF1, TAF12, TAF13, TAF1B, TAF1C, TAF3, TAF4, TAF4B, TAF5L,
TAF6L, TAF9B, TAFA2, TAGAP-AS1, TAL1, TALDO1, TAMM41, TANGO2, TANK, TAOK1, TAOK2, TAOK3, TAP1, TAP2, TARS1, TARS2, TARS3, TASOR2, TATDN1, TATDN2, TAX1BP3, TBC1D10A, TBC1D10B, TBC1D12, TBC1D13,
TBC1D14, TBC1D17, TBC1D2, TBC1D20, TBC1D22B, TBC1D23, TBC1D31, TBC1D5, TBC1D8, TBC1D8-AS1, TBCA, TBCB, TBCC, TBCCD1, TBK1, TBL1X, TBL1XR1, TBL2, TBP, TBPL1, TBX18, TCAF1, TCAIM, TCEA1, TCEA2,
TCEANC, TCEANC2, TCF12, TCF15, TCF19, TCF25, TCF3, TCF4, TCF7, TCFL5, TCIRG1, TCOF1, TCP1, TCTN1, TCTN3, TDG, TDH, TDH-AS1, TDP1, TDP2, TDRD7, TDRKH, TDRKH-AS1, TEAD1, TEAD3,
TECPR1, TECR, TEDC1, TEDC2, TEF, TEN1, TEN1-CDK3, TENT5B, TENT5C, TENT5C-DT, TEPSIN, TERF1, TERF2, TES, TESK2, TESMIN, TEX10, TEX2, TEX264, TEX30, TEX38, TEX9, TFAM, TFAP4, TFB1M,
TFB2M, TFDP1, TFEB, TFG, TFR2, TFRC, TGDS, TGFB1, TGFBR1, TGIF1, TGIF2, TGM2, TGOLN2, TGS1, THADA, THAP1, THAP12, THAP3, THAP5, THAP7, THAP7-AS1, THAP9, THAP9-AS1, THEM4, THEM6,
THNSL1, THOC1, THOC6, THOP1, THRAP3, THUMPD3-AS1, THYN1, TIA1, TIAL1, TICRR, TIGAR, TIGD1, TIGD2, TIGD3, TIGD4, TIGD5, TIGD6, TIMCC, TIMM10, TIMM10B, TIMM17A, TIMM22, TIMM44, TIMM50, TIMM8B,
TIMMDC1, TIMP1, TIPARP, TIPE1, TIPIN, TJAP1, TJP3, TK1, TK2, TKFC, TKT, TLCD1, TLE2, TLE6, TLK1, TM2D1, TM2D2, TM4SF19-AS1, TM7SF2, TM7SF3, TMA7, TMBIM4, TMBIM6, TMC5-AS1, TMC7,
TMCC1, TMCC1-DT, TMCC2, TMCO1, TMCO6, TMED1, TMED2, TMED3, TMED4, TMED5, TMED7, TMED7-TICAM2, TMEM106B, TMEM106C, TMEM107, TMEM116, TMEM120A, TMEM120B, TMEM126A, TMEM126B, TMEM127, TMEM129, TMEM131L, TMEM134, TMEM135,
TMEM141, TMEM143, TMEM144, TMEM147, TMEM147-AS1, TMEM14A, TMEM14B, TMEM14B-DT, TMEM14C, TMEM150A, TMEM158, TMEM160, TMEM161A, TMEM165, TMEM167A, TMEM170A, TMEM170B, TMEM175, TMEM176A, TMEM177, TMEM18, TMEM18-DT, TMEM182, TMEM183A, TMEM186,
TMEM187, TMEM191A, TMEM191B, TMEM191C, TMEM192, TMEM198, TMEM198B, TMEM201, TMEM205, TMEM208, TMEM209, TMEM214, TMEM217, TMEM218, TMEM219, TMEM222, TMEM250, TMEM256, TMEM259, TMEM263, TMEM263-DT, TMEM37, TMEM38A, TMEM38B, TMEM39A,
TMEM41B, TMEM43, TMEM44, TMEM50B, TMEM52, TMEM59, TMEM60, TMEM62, TMEM63B, TMEM64, TMEM65, TMEM67, TMEM68, TMEM69, TMEM70, TMEM72, TMEM72-AS1, TMEM80, TMEM87A, TMEM87B, TMEM9, TMEM91, TMEM94, TMEM97, TMEM9B,
TMPOP2, TMPPE, TMSB10, TMTC3, TMTC4, TMUB1, TMUB2, TNFAIP1, TNFAIP3, TNFAIP8, TNFRSF12A, TNFRSF19, TNFSF9, TNIP1, TNK2, TNKS, TNNT1, TNPO3, TNRC6C, TNS2-AS1, TOB1, TOB1-AS1, TOB2, TOE1, TOLLIP,
TOLLIP-DT, TOMM20, TOMM34, TOMM40, TOMM5, TOMM6, TONSL, TOP1, TOP2B, TOP6BL, TOR1A, TOR1AIP2, TOR4A, TOX4, TP53, TP53BP1, TP53BP2, TP53I13, TP53I3, TP53INP1, TP53RK, TP53TG1, TPCN1, TPCN2, TPD52L2,
TPGS2, TPI1P2, TPK1, TPM1, TPM3, TPM3P9, TPMT, TPP1, TPP2, TPPP, TPPP3, TPR, TPRA1, TPRG1L, TPRKB, TPRN, TPST2, TPT1, TPTEP1, TRA2A, TRA2B, TRABD, TRABD2B, TRADD, TRAF2,
TRAF3IP2-AS1, TRAF7, TRAFD1, TRAK2, TRAM2, TRAM2-AS1, TRAP1, TRAPPC1, TRAPPC10, TRAPPC14, TRAPPC2, TRAPPC2L, TRAPPC3, TRAPPC6A, TRAPPC8, TRAPPC9, TRDMT1, TREX2, TRG-AS1, TRGV7, TRGV8, TRIB1, TRIM24, TRIM27, TRIM32,
TRIM33, TRIM35, TRIM36, TRIM37, TRIM4, TRIM41, TRIM45, TRIM52, TRIM59, TRIM59-IFT80, TRIM6, TRIM6-TRIM34, TRIM62, TRIM68, TRIOBP, TRIP4, TRIQK, TRIR, TRMO, TRMT1, TRMT10A, TRMT11, TRMT112, TRMT1L, TRMT2A,
TRMT6, TRMT61B, TRNAU1AP, TRNT1, TROAP, TRPC1, TRPM4, TRPM7, TSC2, TSC22D4, TSEN2, TSEN34, TSGA10, TSKU, TSKU-AS1, TSLIG1, TSLIG3C, TSN, TSNARE1, TSNAX, TSNAX-DISC1, TSNAX-DT, TSNAXIP1, TSPAN13, TSPAN14,
TSPAN17, TSPAN3, TSPAN7, TSPYL2, TSR1, TSSC4, TSSK3, TSTD2, TSTD3, TTBK2, TTC12, TTC12-DT, TTC13, TTC16, TTC19, TTC21B, TTC23, TTC27, TTC28-AS1, TTC3, TTC33, TTC38, TTC41P, TTC7A, TTK,
TTL, TTLL12, TTLL6, TTLL9, TTYH2, TTYH3, TUBA1B, TUBA1C, TUBA3FP, TUBB, TUBB2A, TUBB3, TUBB4B, TUBD1, TUBE1, TUBG1, TUBGCP2, TUBGCP5, TUFM, TUFT1, TUSC2, TUT4, TUT7, TVP23B, TWF1,
TWF2, TWF2-DT, TWSG1, TWSG1-DT, TXLNA, TXLNG, TXN, TXNDC11, TXNDC12, TXNDC16, TXNDC5, TXNDC9, TXNIP, TXNL1, TXNL4A, TXNL4B, TXNRD1, TYK2, TYW1, TYW1B, U2AF1L4, U2AF2, U2SURP, U2SURP-AS1, UAP1,
UBA52, UBA6, UBA6-DT, UBAC1, UBAC2, UBAC2-AS1, UBALD1, UBALD2, UBAP1, UBAP2L, UBE2D2, UBE2D3, UBE2E3, UBE2G1, UBE2H, UBE2I, UBE2J2, UBE2K, UBE2L3, UBE2M, UBE2N, UBE2O, UBE2Q1, UBE2S, UBE2T,
UBE2W, UBE2Z, UBE3A, UBE3C, UBE3D, UBE4B, UBFD1, UBL7, UBL7-DT, UBN1, UBN2, UBP1, UBQLN4, UBR3, UBR4, UBR5, UBR7, UBTD1, UBTF, UBXN11, UBXN2A, UBXN4, UBXN6, UBXN7, UCHL5,
UCK2, UCKL1, UCP2, UFD1, UFSP1, UGCG, UGDH, UGDH-AS1, UGGT1, UGGT2, UGP2, UHRF1, UHRF2, UIMC1, ULK1, ULK3, ULK4, UMAD1, UNC119, UNC13B, UNC13D, UNC45A, UNC50, UNC79, UNC93B1,
UNG, UNKL, UNKL-AS1, UPF3A, UPF3B, UPP2, UQCC2, UQCC5, UQCC6, UQCR11, UQCRC1, UQCRFS1-DT, UQCRH, UQCRQ, URB2, URI1, URM1, UROD, USF2, USO1, USP10, USP11, USP14, USP15, USP2,
USP2-AS1, USP20, USP22, USP25, USP28, USP3, USP31, USP32, USP33, USP34, USP34-DT, USP35, USP36, USP37, USP39, USP4, USP42, USP45, USP48, USP49, USP53, USP54, USP6NL, USP8, USP9X,
USPL1, UTP11, UTP15, UTP18, UTP6, UVSSA, UXS1, VAC14, VAMP7, VAMP8, VAPA, VAPB, VARS1, VARS2, VASP, VCL, VCP, VCPIP1, VDAC2, VDAC3, VEGFA, VEZT, VGF, VHL, VIRMA,
VIRMA-DT, VKORC1, VKORC1L1, VMA12, VMA21, VMA22, VMAC, VMP1, VOPP1, VPS13A, VPS13C, VPS13D, VPS18, VPS26A, VPS26C, VPS28, VPS29, VPS35, VPS35L, VPS37D, VPS4A, VPS4B, VPS51, VPS53, VPS9D1,
VPS9D1-AS1, VRK1, VRK2, VRK3, VRTN, VSIG10, VSIG10L, VSIR, VSTM2B, VSTM2B-DT, VTA1, VTN, VWA1, VWA7, VWDE, WAPL, WAPL-DT, WARS1, WARS2, WARS2-AS1, WAS, WASF3, WASH3P, WASHC2C, WASHC2FP,
WASHC4, WASHC5, WASL, WASL-DT, WBP1, WBP2, WDCP, WDFY2, WDHD1, WDPCP, WDR1, WDR12, WDR18, WDR19, WDR20, WDR25, WDR27, WDR3, WDR33, WDR37, WDR38, WDR4, WDR41, WDR44, WDR45,
WDR45B, WDR47, WDR53, WDR55, WDR59, WDR6, WDR70, WDR76, WDR81, WDR82, WDR87, WDR89, WDR90, WDR91, WDR97, WDSUB1, WEE1, WFS1, WHR1, WHRN, WIPI1, WIPI2, WNK4, WNT9A, WRAP53,
WRN, WRNIP1, WTAP, WTIP, WWOX, WWP1, XBP1, XIAP, XKR9, XNDC1N, XPA, XPC, XPNPEP1, XPO1, XPO5, XPO6, XPO7, XPOT, XPR1, XRCC1, XRCC2, XRCC3, XRCC4, XRCC6, XRN1,
XRRA1, XTBD1, XXYLT1, XYLB, XYLT2, YAF2, YARS1, YBX1, YDJC, YES1, YIF1A, YIF1B, YIPF1, YIPF5, YJEFN3, YJU2, YJU2B, YKT6, YME1L1, YOD1, YPEL1, YPEL2, YPEL3, YPEL3-DT, YPEL4,
YPEL5, YRDC, YTHDC2, YTHDF1, YTHDF2, YTHDF3, YWHAB, YWHAE, YWHAG, YWHAH, YWHAQ, YY1, Y_RNA, Z93930.2, Z94721.1, Z99572.1, Z99943.1, ZBED11, ZBED4, ZBED6, ZBED8L, ZBTB11-AS1, ZBTB12, ZBTB14, ZBTB17,
ZBTB18, ZBTB21, ZBTB24, ZBTB26, ZBTB3, ZBTB33, ZBTB35, ZBTB38, ZBTB4, ZBTB40, ZBTB41, ZBTB42, ZBTB43, ZBTB46, ZBTB47, ZBTB48, ZBTB7A, ZBTB7B, ZBTB7C, ZBTB9, ZC2HC1C, ZC3H10, ZC3H11A, ZC3H12A, ZC3H15,
ZC3H18, ZC3H3, ZC3H4, ZC3H6, ZC3H7A, ZC3H8, ZCCHC17, ZCCHC2, ZCCHC24, ZCCHC4, ZCCHC7, ZCCHC8, ZCRB1, ZCWPW1, ZCWPW2, ZDHHC12, ZDHHC13, ZDHHC14, ZDHHC17, ZDHHC18, ZDHHC20, ZDHHC24, ZDHHC4, ZDHHC5, ZDHHC8,
ZDHHC9, ZFAND1, ZFAND2A, ZFAND2A-DT, ZFAND2B, ZFAND5, ZFAND6, ZFAS1, ZFAT, ZFP1, ZFP14, ZFP36, ZFP36L2, ZFP37, ZFP41, ZFP62, ZFP69B, ZFP90, ZFPM1, ZFR, ZFTRAF1, ZFYVE1, ZFYVE16, ZFYVE19, ZFYVE21,
ZFYVE9, ZGPAT, ZHX1, ZHX1-C8orf76, ZHX3, ZKSCAN2, ZKSCAN2-DT, ZKSCAN5, ZKSCAN8, ZMIZ2, ZMPSTE24, ZMYM2, ZMYM5, ZMYND19, ZNF10, ZNF101, ZNF106, ZNF107, ZNF134, ZNF136, ZNF138, ZNF143, ZNF143-AS1, ZNF146, ZNF160,
ZNF169, ZNF174, ZNF18, ZNF180, ZNF184, ZNF185, ZNF195, ZNF2, ZNF200, ZNF202, ZNF207, ZNF211, ZNF212, ZNF213, ZNF213-AS1, ZNF217, ZNF23, ZNF248, ZNF25, ZNF25-DT, ZNF250, ZNF251, ZNF252P, ZNF254, ZNF263,
ZNF273, ZNF277, ZNF28, ZNF280B, ZNF280C, ZNF280D, ZNF281, ZNF282, ZNF283, ZNF286A, ZNF296, ZNF3, ZNF30, ZNF304, ZNF318, ZNF320, ZNF321P, ZNF322, ZNF324, ZNF324B, ZNF326, ZNF333, ZNF335, ZNF337, ZNF34,
ZNF341-AS1, ZNF346, ZNF354A, ZNF354B, ZNF367, ZNF385A, ZNF397, ZNF398, ZNF41, ZNF410, ZNF414, ZNF425, ZNF430, ZNF431, ZNF432, ZNF436, ZNF436-AS1, ZNF438, ZNF440, ZNF441, ZNF446, ZNF449, ZNF451, ZNF460, ZNF460-AS1,
ZNF473, ZNF48, ZNF484, ZNF488, ZNF496, ZNF497, ZNF500, ZNF511, ZNF511-PRAP1, ZNF512, ZNF512B, ZNF513, ZNF514, ZNF517, ZNF518A, ZNF518B, ZNF524, ZNF526, ZNF529, ZNF529-AS1, ZNF542P, ZNF543, ZNF544, ZNF554, ZNF555,
ZNF557, ZNF558, ZNF562, ZNF565, ZNF56P, ZNF57, ZNF574, ZNF575, ZNF576, ZNF584, ZNF589, ZNF593, ZNF594, ZNF594-DT, ZNF598, ZNF600, ZNF611, ZNF616, ZNF621, ZNF627, ZNF628, ZNF639, ZNF641, ZNF652, ZNF652-AS1,
ZNF653, ZNF655, ZNF664, ZNF669, ZNF670, ZNF670-ZNF695, ZNF672, ZNF684, ZNF687, ZNF687-AS1, ZNF688, ZNF691, ZNF691-DT, ZNF692, ZNF692-DT, ZNF695, ZNF696, ZNF697, ZNF7, ZNF701, ZNF706, ZNF714, ZNF721, ZNF740, ZNF746,
ZNF75D, ZNF76, ZNF761, ZNF764, ZNF767P, ZNF768, ZNF77, ZNF770, ZNF774, ZNF775, ZNF780A, ZNF784, ZNF786, ZNF787, ZNF789, ZNF8, ZNF8-DT, ZNF8-ERVK3-1, ZNF800, ZNF805, ZNF813, ZNF816, ZNF816-ZNF321P, ZNF821, ZNF823,
ZNF83, ZNF833P, ZNF843, ZNF862, ZNF865, ZNF888, ZNF891, ZNF92, ZNF93, ZNFX1, ZNHIT1, ZNRD2, ZNRF1, ZNRF3, ZP3, ZSCAN10, ZSCAN2, ZSCAN20, ZSCAN21, ZSCAN22, ZSCAN26, ZSCAN32, ZSWIM4, ZSWIM7, ZWINT,
ZXDC, ZYG11A, ZYG11B, ZYX, ZZEF1, ZZZ3
